Weight Decreased
Homo sapiens, Harmonizome dataset DisGeNET Gene-Phenotype Associations

Link: https://www.disgenet.org/browser/0/1/0/C1262477
Set type: phenotype
Association: gene-phenotype associations curated from genetic association studies
Measurement: genetic association by data aggregation from genome-wide association and other genetic association studies

Genes (268):
PDX1, ADIPOQ, CDKN2A, WDR4, ATRX, GPC3, KIF1B, GIGYF2, C4A, MSH2, STAT4, MSH6, HAVCR2, MC2R, RAD51C, IRF2BP2, NPM1, SPG7, CCND1, IFIH1, MLH1, CDC45, TGFBR2, VPS13A, CASK,
INTU, DPP6, CDH23, TSHR, BMPR1A, MALT1, SLC9A6, TRIP13, CD14, THPO, FANCC, PRKAR1A, RTTN, CYP24A1, ACAT1, FAS, ATP6V1E1, TLR4, RB1, SPRTN, IL10, TET2, TBC1D23, HMGCL, DCTN1,
EPCAM, HLA-DPB1, BRCA2, BIRC3, UBE2T, HLA-DPA1, HLA-DRB1, IL6, EDN3, GABRA3, FH, MCM9, TOP3A, PALLD, MED12, NAB2, KCNJ18, FANCM, VPS35, BCOR, KCNA4, KRAS, STAT3, LRP12, PLAGL1,
SAMD9, ATG5, CCDC47, ATM, FIP1L1, TRIM28, DNAJC13, OTUD6B, FANCG, TXNRD2, STAT5B, ERCC4, ECE1, GNPTAB, MST1, AMPD2, PIK3R1, COL2A1, HTT, POU6F2, JPH3, IFNA2, RHBDF2, FLI1, CDC73,
NUMA1, TMEM127, GDNF, YY1AP1, SDHAF1, RNF168, CPAP, GATA2, PALB2, GPR35, GJA1, MAD2L2, ALPK1, NPY, POMC, IL12B, LIF, MAPT, FANCI, TCF4, SLC11A1, AVP, DLST, RFWD3, SDHB,
KCNJ11, RAD51, AK2, IGF1R, TBL1XR1, CHEK2, TP53, FOXP1, FANCE, EIF4G1, XRCC2, ATP7B, BCL10, ALG13, BRCA1, BRIP1, MRAP, PMS1, KDM6A, CTLA4, BCL6, EDNRB, EIF2AK3, B3GLCT, RPS20,
IL23R, CACNA1S, IGF1, FANCL, ERAP1, SEMA3D, POLE, ZFP57, IGF2, RARA, FBN1, NGLY1, LRRK2, GJB4, INS, ATG7, PPP3CA, MCM5, GCK, PEX5, SLX4, VHL, B2M, PTPN22, KRT10,
DNAJC3, HLA-DQA1, PRNP, RET, FLNA, GHSR, PMS2, FANCB, GATA4, MLH3, NRTN, FANCF, CDK10, TTPA, KLRC4, HLA-B, ZBTB16, PRTN3, MLX, PEX19, TSC22D3, CRH, LTF, MAX, TTR,
RIN2, IL12A, LEP, FANCA, SEMA4A, RAB33B, SNCA, SDHD, SDHA, SLC25A11, DAXX, GJB3, NOD2, NNT, LARP7, GALT, ADORA2A, FAN1, IGH, BTK, SDHAF2, REST, ASPNAT, B3GALT6, BCL2,
BTNL2, SEMA3C, FANCD2, JAK2, KRT1, STAR, SMAD4, F5, IL4, PIK3CA, UBAC2, ABCC8, LAMA2, NABP1, GBA1, WT1, HLA-DQB1, IFNGR1, SDHC, PUS7, OXT, PCLO, IKZF1, CLN6, KDSR,
UBTF, MPL, CKAP2L, ANKLE2, SOD1, RPS6KA3, HMBS, SLC39A4, PML, EPO, STAT6, MDH2, CCR1, HLCS, PANK2, DIS3L2, NFIX, MEFV
